Organism: Gallus gallus
Source: Gene Ontology annotations
Aspect: biological process
Evidence codes: IEA electronic annotation

Genes annotated directly (1):
- HVCN1 (hydrogen voltage gated channel 1): involved in, IEA

Further genes annotated to more specific terms (7):
- ZP3 (zona pellucida sperm-binding protein 3)
- ZP3L2 (zona pellucida sperm-binding protein 3-like)
- A0A8V0ZJ05
- CACNA1H (calcium voltage-gated channel subunit alpha1 H)
- PLA2G10 (phospholipase A2 group X)
- GLRA1 (glycine receptor alpha 1)
- PLCB1 (phospholipase C beta 1)

GO term: regulation of acrosome reaction
Any process that modulates the frequency, rate or extent of the acrosome reaction.
Identifier: GO:0060046
Parent terms: is a regulation of reproductive process
Regulates: regulates acrosome reaction
Child terms with annotated genes: positive regulation of acrosome reaction (7)
